negative regulation of relaxation of muscle
Bos taurus, Gene Ontology annotations

Any process that stops, prevents or reduces the frequency, rate or extent of relaxation of muscle.

Identifier: GO:1901078
Synonyms: down regulation of relaxation of muscle; down-regulation of relaxation of muscle; downregulation of relaxation of muscle
Parent terms: is a negative regulation of multicellular organismal process; is a regulation of relaxation of muscle
Regulates: negatively regulates relaxation of muscle
Child terms with annotated genes: negative regulation of relaxation of smooth muscle (1)
Aspect: biological process
Evidence codes: IEA electronic annotation

Genes annotated directly (3):
- ACTN3 (actinin alpha 3): involved in, IEA
- NEUROG1 (neurogenin 1): involved in, IEA
- TIFAB (TIFA inhibitor): involved in, IEA

Further genes annotated to more specific terms (1):
GRK2
